Organism: Drosophila melanogaster
Source: Gene Ontology annotations
Aspect: cellular component
Evidence codes: IBA biological aspect of ancestor; IDA direct assay; IEA electronic annotation; ISS sequence or structural similarity

Genes annotated directly (8):
- Tom40: part of, IBA
- Tom7: part of, IEA; ISS; IBA
- Tom20: part of, IEA; IBA
- Tom70: part of, ISS
- tomboy20 (tomboy20): part of, IEA; IBA
- CG4520 (uncharacterized protein): part of, IBA
- tomboy40 (tomboy40): part of, IDA PMID:15304338; IBA
- mge (maggie): part of, ISS; IBA

Further genes annotated to more specific terms (6):
CG32267, CG34200, CG5662, CG7639, CG8004, CG9393

GO term: mitochondrial outer membrane translocase complex
A large complex of the mitochondrial outer membrane that mediates transport of proteins into all mitochondrial compartments.
Identifier: GO:0005742
Synonyms: mitochondrion outer membrane translocase complex
Parent terms: is a outer mitochondrial membrane protein complex
Child terms with annotated genes: SAM complex (4); TOM complex (9)
